Gene list: Selenium Micronutrient Network(Mus musculus)
Species: Mus musculus (genes given as human orthologs)
Database: Harmonizome dataset WikiPathways Pathways
Link: http://www.wikipathways.org/instance/WP1272_r82692
Set type: pathway

Genes (17):
- ALOX5 (arachidonate 5-lipoxygenase)
- CAT (catalase)
- FADS1 (fatty acid desaturase 1)
- FADS2 (fatty acid desaturase 2)
- GPX6 (glutathione peroxidase 6)
- GSR (glutathione-disulfide reductase)
- KMO (kynurenine 3-monooxygenase)
- MT-CO1 (mitochondrially encoded cytochrome c oxidase I)
- MT-CO2 (mitochondrially encoded cytochrome c oxidase II)
- MTHFR (methylenetetrahydrofolate reductase)
- MTR (5-methyltetrahydrofolate-homocysteine methyltransferase)
- PNPO (pyridoxamine 5'-phosphate oxidase)
- PTGDS (prostaglandin D2 synthase)
- PTGES (prostaglandin E synthase)
- PTGIS (prostaglandin I2 synthase)
- TBXAS1 (thromboxane A synthase 1)
- XDH (xanthine dehydrogenase)
